# regulation of translation (GO:0006417)

Organism: Danio rerio
Source: FishEnrichr library GO Biological Process 2018
Set type: genes annotated to a Gene Ontology biological process

Genes (43):
eif3ha, si:dkey-175g6, znf385a, eif4ea, fmr1, cirbpb, upf3a, cyfip1, samd4a, eif4e1b, trim71, fxr1, mrpl13, upf3b, cnot1, znf598, gle1, mif4gdb, cnot8, cnot7, cirbpa, paip1, rpl10, cyfip2, si:zfos-1192g2,
ogfod1, rack1, piwil1, cnot2, si:ch211-275j6, zar1, mif4gda, cnot9, pum3, fxr2, cnot3a, nsun3, cdc123, pym1, cnot3b, cnot10, ctif, rpl13a
